# phobic disorder

Organism: Rattus norvegicus
Source: Alliance of Genome Resources disease annotations
Evidence codes: IEA electronic annotation

An anxiety disorder where fear and anxiety are triggered by a specific stimulus or situation.

Associated genes (3):
- Hras (HRas proto-oncogene, GTPase): implicated via orthology, IEA based on HRAS (Hsa)
- Hrasl1 (HRas proto-oncogene, GTPase like 1): implicated via orthology, IEA based on HRAS (Hsa)
- Med12 (mediator complex subunit 12): implicated via orthology, IEA based on MED12 (Hsa)

Further genes annotated to more specific terms (1):
- Cntnap2 (contactin associated protein 2)

Identifier: DOID:591
Synonyms: Claustrophobia; claustrophobias; Phobia; phobias; phobic disorders; school phobia
Parent terms: is a anxiety disorder
Child terms with annotated genes: social phobia (1)
